Organism: Homo sapiens
Source: Enrichr library DisGeNET
Set type: genes associated with a disease
Resource: https://www.disgenet.org

Genes (144):
ALDH1A3, ALDH6A1, ALX1, ALX3, ALX4, ARHGAP31, B3GALNT2, B4GAT1, B9D1, B9D2, BCOR, BMP4, BUB1, BUB1B, BUB3, CC2D2A, CEP290, CEP57, CHD7, COL4A1, COX7B, CRPPA, CSPP1, CTDP1, DAG1,
DLL4, DOCK6, DPYD, EBP, EOGT, ERCC1, ERCC2, ERCC3, ERCC5, ERCC6, ESCO2, FAM111A, FANCA, FANCC, FANCD2, FANCE, FGFR1, FKRP, FKTN, FOXE3, FOXL2, FRAS1, FREM1, FREM2, GDF3,
GDF6, GJA1, GLI2, GLI3, GRIP1, HCCS, HDAC6, HMGB3, HMX1, HRAS, IKBKG, KRAS, LARGE1, LRP5, MAB21L2, MAPRE2, MBTPS2, MFRP, MKS1, NAA10, NDP, NDUFB11, NHS, NOTCH1, NRAS,
OCRL, OTX2, PAX2, PDE6D, PHGDH, PIEZO2, PIK3CA, PITX3, PLK4, POMGNT1, POMGNT2, POMK, POMT1, POMT2, PORCN, PRSS56, PTCH1, PTCH2, RAB18, RAB3GAP1, RAB3GAP2, RARB, RAX, RB1, RBBP8,
RBP4, RBPJ, RECQL4, RERE, RPGRIP1, RPGRIP1L, RXYLT1, SALL4, SEMA3E, SHH, SIN3A, SIX3, SIX6, SMCHD1, SMG9, SMO, SMOC1, SOX2, STRA6, SUFU, SYCE1, TBC1D20, TBR1, TBX15, TCTN2,
TENM3, TFAP2A, TMEM107, TMEM216, TMEM231, TMEM237, TMEM67, TMEM98, TRIP13, TUBGCP4, TUBGCP6, VAX1, VSX2, WDPCP, WDR73, WNT3, XYLT2, YAP1, ZNF592

Gene set: Abnormally small eyeball
